# negative regulation of protein secretion (GO:0050709)

Organism: Mus musculus
Source: miEAA, GO Annotations mature

microRNAs (1):
mmu-miR-29b-3p
